cardiac muscle hypertrophy
Mus musculus, Gene Ontology annotations

The enlargement or overgrowth of all or part of the heart muscle due to an increase in size of cardiac muscle cells without cell division.

Identifier: GO:0003300
Parent terms: is a striated muscle hypertrophy
Child terms with annotated genes: physiological cardiac muscle hypertrophy (16); cardiac muscle hypertrophy in response to stress (23)
Aspect: biological process
Evidence codes: IDA direct assay; IEA electronic annotation; IMP mutant phenotype; ISO sequence orthology

Genes annotated directly (14):
- Ang2 (angiogenin, ribonuclease A family, member 2): acts upstream of or within, IDA PMID:29065170
- Csrp3 (cysteine and glycine-rich protein 3): involved in, IEA; ISO
- Ctf1 (cardiotrophin 1): involved in, IDA PMID:9050750
- Hey2 (hairy/enhancer-of-split related with YRPW motif 2): acts upstream of or within, IMP PMID:20382855
- Htr2b (5-hydroxytryptamine (serotonin) receptor 2B): involved in, IMP PMID:19023134
- Kcnn4 (potassium intermediate/small conductance calcium-activated channel, subfamily N, member 4): involved in, ISO
- Lep (leptin): involved in, ISO; IEA
- Pak2 (p21 (RAC1) activated kinase 2): involved in, IEA
- Rap1gds1 (RAP1, GTP-GDP dissociation stimulator 1): acts upstream of or within, IMP PMID:26975711
- Ryr2 (ryanodine receptor 2, cardiac): acts upstream of or within, IMP PMID:17431507 | involved in, IMP PMID:17431507
- Tcap (titin-cap): involved in, IEA; ISO
- Tiam1 (T cell lymphoma invasion and metastasis 1): involved in, ISO
- Ttn (titin): involved in, ISO
- Zfp418 (zinc finger protein 418): acts upstream of or within, IMP PMID:29065170

Complexes and other annotated entities (1):
- Ryanodine 2 complex: involved in, IMP PMID:17431507

Further genes annotated to more specific terms (34):
Gata4, Adra1b, Myh6, Camta2, Sorbs2, Ezh2, Kdm4a, Atp2a2, Mef2c, Adra1a, Klf15, Akap13, Map2k4, Bmp4, Camk2d, Agt, Nfatc3, Prkg1, Meis1, Mir208b, Gsk3b, Pdlim5, Myh7, Ppp3ca, Nppb,
Nppa, Inpp5f, Smad4, Myocd, Smad1, Gata6, Agtr2, Chaer1, Bmp2
